# rabbit

Organism: Homo sapiens
Source: Harmonizome dataset GeneRIF Biological Term Annotations
Set type: biological term
Association: gene-biological term associations from literature-supported statements describing functions of genes
Measurement: association by literature curation

Genes (56):
- ALOX5 (arachidonate 5-lipoxygenase)
- VEGFA (vascular endothelial growth factor A)
- IL10 (interleukin 10)
- IL1B (interleukin 1 beta)
- CYP2B6 (cytochrome P450 family 2 subfamily B member 6)
- APEX1 (apurinic/apyrimidinic endodeoxyribonuclease 1)
- HSPB1 (heat shock protein family B (small) member 1)
- ANXA2 (annexin A2)
- FCGRT (Fc gamma receptor and transporter)
- TNFSF11 (TNF superfamily member 11)
- APOC1 (apolipoprotein C1)
- SSTR2 (somatostatin receptor 2)
- PDGFB (platelet derived growth factor subunit B)
- CEL (carboxyl ester lipase)
- PRLR (prolactin receptor)
- PGR (progesterone receptor)
- ABCB1 (ATP binding cassette subfamily B member 1)
- MIR122 (microRNA 122)
- VEGFD (vascular endothelial growth factor D)
- NPY2R (neuropeptide Y receptor Y2)
- BMP2 (bone morphogenetic protein 2)
- C3 (complement C3)
- CRYL1 (crystallin lambda 1)
- PTGFR (prostaglandin F receptor)
- YBX1 (Y-box binding protein 1)
- SLC9A1 (solute carrier family 9 member A1)
- HPX (hemopexin)
- GCH1 (GTP cyclohydrolase 1)
- NPY5R (neuropeptide Y receptor Y5)
- SLC67A1-AS (SLC67A1 antisense RNA)
- IL2RA (interleukin 2 receptor subunit alpha)
- ATP2B4 (ATPase plasma membrane Ca2+ transporting 4)
- PLG (plasminogen)
- SLC22A8 (solute carrier family 22 member 8)
- SLC25A24 (solute carrier family 25 member 24)
- MYBPC1 (myosin binding protein C1)
- ABCG2 (ATP binding cassette subfamily G member 2 (JR blood group))
- ABCC3 (ATP binding cassette subfamily C member 3)
- ADIPOQ (adiponectin, C1Q and collagen domain containing)
- BDKRB2 (bradykinin receptor B2)
- HLTF (helicase like transcription factor)
- SSTR5 (somatostatin receptor 5)
- NPY1R (neuropeptide Y receptor Y1)
- MGMT (O-6-methylguanine-DNA methyltransferase)
- AHSA1 (activator of HSP90 ATPase activity 1)
- F8 (coagulation factor VIII)
- CASP3 (caspase 3)
- HSP90AA1 (heat shock protein 90 alpha family class A member 1)
- PRNP (prion protein (Kanno blood group))
- KCNH2 (potassium voltage-gated channel subfamily H member 2)
- CETP (cholesteryl ester transfer protein)
- NPY4R (neuropeptide Y receptor Y4)
- HGF (hepatocyte growth factor)
- ALOX15 (arachidonate 15-lipoxygenase)
- GNRHR2 (gonadotropin releasing hormone receptor 2 (pseudogene))
- CHGA (chromogranin A)
